PARP11 (Homo sapiens): relations recorded in MSigDB transcription factor motif sets

PARP11 has its expression controlled by ELK1; LEF1; SP1.